CD8-positive alpha-beta T cell activation
Homo sapiens, miEAA, miRPathDB GO Biological process mature

microRNAs (11):
hsa-miR-130a-3p, hsa-miR-130b-3p, hsa-miR-153-3p, hsa-miR-200b-3p, hsa-miR-200c-3p, hsa-miR-296-3p, hsa-miR-34a-3p, hsa-miR-4467, hsa-miR-448, hsa-miR-708-5p, hsa-miR-9-5p
